GO term: DNA topoisomerase type I (single strand cut, ATP-independent) activity
Species: Homo sapiens
Database: Gene Ontology annotations
Description: Catalysis of a DNA topological transformation by transiently cleaving one DNA strand at a time to allow passage of another strand; changes the linking number by +1 per catalytic cycle.
Identifier: GO:0003917
Synonyms: type I DNA topoisomerase activity; type I topoisomerase activity
Parent terms: is a DNA topoisomerase activity
Aspect: molecular function
Evidence codes: IBA biological aspect of ancestor; IDA direct assay; IEA electronic annotation; IMP mutant phenotype; NAS non-traceable author statement

Genes annotated directly (4):
- TOP1 (DNA topoisomerase I): enables, IDA PMID:14594810; IMP PMID:14654701; IMP PMID:17355975; IMP PMID:8567649; 5 more
- TOP1MT (DNA topoisomerase I mitochondrial): enables, IEA; IBA
- TOP3A (DNA topoisomerase III alpha): enables, IDA PMID:20445207; IEA; IBA
- TOP3B (DNA topoisomerase III beta): enables, IEA; IBA

Complexes and other annotated entities (1):
- TDRD3-TOP3B type IA topoisomerase complex: enables, NAS PMID:23912945
